Organism: Homo sapiens
Source: DSigDB
Evidence: approved drug, ChEMBL activity

Targets (5):
- BAZ2B (bromodomain adjacent to zinc finger domain 2B): Potency 56234.1 nM
- GFER (growth factor, augmenter of liver regeneration): AC50 5.0 nM
- NFKB1 (nuclear factor kappa B subunit 1): Potency 8912.5 nM
- RORC (RAR related orphan receptor C): Potency 66824.2 nM
- TP53 (tumor protein p53): Potency 35481.3 nM; Potency 22387.2 nM

Compound: chlorambucil
